# negative regulation of oxidoreductase activity

Organism: Bos taurus
Source: Gene Ontology annotations
Aspect: biological process
Evidence codes: ISS sequence or structural similarity

Any process that stops or reduces the rate of oxidoreductase activity, the catalysis of an oxidation-reduction (redox) reaction, a reversible chemical reaction in which the oxidation state of an atom or atoms within a molecule is altered.

Genes annotated directly (1):
- MT3 (metallothionein 3): involved in, ISS

Identifier: GO:0051354
Synonyms: down regulation of oxidoreductase activity; down-regulation of oxidoreductase activity; downregulation of oxidoreductase activity; oxidoreductase inhibitor
Parent terms: is a negative regulation of catalytic activity; is a regulation of oxidoreductase activity
